Organism: Mus musculus
Source: Gene Ontology annotations
Aspect: molecular function
Evidence codes: IDA direct assay; IEA electronic annotation; ISO sequence orthology; ISS sequence or structural similarity

Genes annotated directly (8):
- Epha1: enables, IDA PMID:11519828; IEA; ISS; ISO
- Epha2: enables, IDA PMID:18948590; IEA; ISS; ISO
- Epha3: enables, IDA (occurs in CNS neuron (sensu Vertebrata); occurs in forebrain) PMID:15145949; IEA; ISO
- Epha6: enables, IEA
- Epha7: enables, IEA
- Epha8: enables, IDA (has input Epha8) PMID:11416136; IEA
- Ephb1: enables, IEA
- Ephb2: enables, IDA PMID:11780069; IEA

Genes annotated directly: enables, IEA; ISS; ISO (4):
Epha4, Epha5, Ephb3, Ephb4

Further genes annotated to more specific terms (4):
Epha10, Ephb6, Ntrk1, Ntrk3

GO term: ephrin receptor activity
Combining with an ephrin receptor ligand to initiate a change in cell activity.
Identifier: GO:0005003
Synonyms: Eph receptor activity
Parent terms: is a transmembrane receptor protein tyrosine kinase activity
Child terms with annotated genes: GPI-linked ephrin receptor activity (8); transmembrane-ephrin receptor activity (11)
